# Alpha6 beta4 integrin-ligand interactions

Organism: Rattus norvegicus
Source: NCI-Nature Pathway Interaction Database, Enrichment Map gene sets
Note: members projected from human orthologs

Genes (11):
- Lamb1 (laminin subunit beta 1)
- Lamb3 (laminin subunit beta 3)
- Lama2 (laminin subunit alpha 2)
- Itgb4 (integrin subunit beta 4)
- Lamc1 (laminin subunit gamma 1)
- Lamc2 (laminin subunit gamma 2)
- Lama1 (laminin subunit alpha 1)
- Lama5 (laminin subunit alpha 5)
- Itga6 (integrin subunit alpha 6)
- Lamb2 (laminin subunit beta 2)
- Lama3 (laminin subunit alpha 3)
